Organism: Homo sapiens
Source: Harmonizome dataset CTD Gene-Disease Associations
Set type: disease
Association: gene-disease associations by manual literature curation
Measurement: association by literature curation

Genes (5):
- FASN (fatty acid synthase)
- YEATS4 (YEATS domain containing 4)
- NF1 (neurofibromin 1)
- CDK4 (cyclin dependent kinase 4)
- CDC25A (cell division cycle 25A)

Set: Liposarcoma
A malignant lipomatous neoplasm that arises in fat cells in deep soft tissue retroperitoneum.. A malignant tumor derived from primitive or embryonal lipoblastic cells. It may be composed of well-differentiated fat cells or may be dedifferentiated: myxoid (LIPOSARCOMA, MYXOID), round-celled, or pleomorphic, usually in association with a rich network of capillaries. Recurrences are common and dedifferentiated liposarcomas metastasize to the lungs or serosal surfaces. (From Dorland, 27th ed; Stedman, 25th ed)|A usually painless malignant tumor that arises from adipose tissue. Microscopically, it may contain a spectrum of neoplastic adipocytes ranging from lipoblasts to pleomorphic malignant adipocytes. Representative morphologic variants include: well differentiated, dedifferentiated, pleomorphic, and myxoid/round cell liposarcoma. The metastatic potential is higher in less differentiated tumors. (Experimental Factor Ontology, EFO_0000569)
Link: http://ctdbase.org/detail.go?type=disease&acc=MESH:D008080
